Set: COLEC12
Species: Homo sapiens
Database: Enrichr library BioPlex 2017
Set type: proteins that physically interact with the named protein or belong to its complex
Resource: http://bioplex.hms.harvard.edu/

Genes (30):
- ATG16L1 (autophagy related 16 like 1)
- SLC30A4 (solute carrier family 30 member 4)
- FRMD3 (FERM domain containing 3)
- CGRRF1 (cell growth regulator with ring finger domain 1)
- TMX1 (thioredoxin related transmembrane protein 1)
- C1QTNF2 (C1q and TNF related 2)
- PDZK1 (PDZ domain containing 1)
- LGALS8 (galectin 8)
- ENTREP3 (endosomal transmembrane epsin interactor 3)
- LPAR1 (lysophosphatidic acid receptor 1)
- CLEC2D (C-type lectin domain family 2 member D)
- LAMB1 (laminin subunit beta 1)
- AP2M1 (adaptor related protein complex 2 subunit mu 1)
- COL8A2 (collagen type VIII alpha 2 chain)
- ZC4H2 (zinc finger C4H2-type containing)
- LGALS9 (galectin 9)
- HOMER1 (homer scaffold protein 1)
- LMAN2L (lectin, mannose binding 2 like)
- DRD2 (dopamine receptor D2)
- LGALS3 (galectin 3)
- IPPK (inositol-pentakisphosphate 2-kinase)
- CLEC12A (C-type lectin domain family 12 member A)
- B3GAT3 (beta-1,3-glucuronyltransferase 3)
- MMP2 (matrix metallopeptidase 2)
- IKBIP (IKBKB interacting protein)
- KLRG2 (killer cell lectin like receptor G2)
- SCARA3 (scavenger receptor class A member 3)
- DPH2 (diphthamide biosynthesis 2)
- CSPG5 (chondroitin sulfate proteoglycan 5)
- CD79B (CD79b molecule)
